Organism: Caenorhabditis elegans
Source: WormEnrichr library Anatomic Associations WormBase 2018
Set type: genes associated with an anatomical structure

Genes (18):
ace-3, ace-4, cfi-1, cho-1, daf-9, dop-6, egl-43, flp-21, flp-22, frpr-18, glr-5, lim-7, nlg-1, sox-2, unc-103, unc-17, unc-7, unc-9

Gene list: URADL(WBbt:0004940)
